# Dimethyl maleate

Organism: Homo sapiens
Source: DSigDB
Evidence: PubChem bioassay activity

Targets (1):
- NFE2L2 (NFE2 like bZIP transcription factor 2): Ratio Potency (uM) 16.2486 uM; Ratio Potency (uM) 18.8322 uM
